Organism: Saccharomyces cerevisiae S288C
Source: Alliance of Genome Resources disease annotations
Evidence codes: IEA electronic annotation

Associated genes (1):
- MTR10 (mRNA transport regulator MTR10): implicated via orthology, IEA based on TNPO3 (Hsa), Tnpo-SR (Dme)

Disease: autosomal dominant limb-girdle muscular dystrophy type 2
An autosomal dominant limb-girdle muscular dystrophy that has material basis in heterozygous mutation in the TNPO3 gene on chromosome 7q32.
Identifier: DOID:0110304
Synonyms: autosomal dominant limb-girdle muscular dystrophy type 1F; LGMD1F; muscular dystrophy limb-girdle type 1F
Parent terms: is a autosomal dominant limb-girdle muscular dystrophy
